Phenotype: Abnormal prostate morphology
Species: Homo sapiens
Database: Human Phenotype Ontology gene annotations
Description: An abnormality of the prostate.
Identifier: HP:0008775
Synonyms: Abnormality of the prostate
Parent terms: is a Abnormal male internal genitalia morphology
Child terms with annotated genes: Prostatitis (7); Hypoplasia of the prostate (1); Prostatic calculus (1); Prostate neoplasm (33)

Genes with this phenotype in their diseases (3):
- ALK (ALK receptor tyrosine kinase): Ganglioneuroma (ORPHA:251992, very rare)
- NAB2 (NGFI-A binding protein 2): Solitary fibrous tumor (ORPHA:2126, very rare)
- STAT6 (signal transducer and activator of transcription 6): Solitary fibrous tumor (ORPHA:2126, very rare)

Further genes annotated to more specific terms (39):
- AAGAB (alpha and gamma adaptin binding protein)
- AR (androgen receptor)
- ATM (ATM serine/threonine kinase)
- BARD1 (BRCA1 associated RING domain 1)
- BMPR1A (bone morphogenetic protein receptor type 1A)
- BRCA1 (BRCA1 DNA repair associated)
- BRCA2 (BRCA2 DNA repair associated)
- BRIP1 (BRCA1 interacting DNA helicase 1)
- BTK (Bruton tyrosine kinase)
- CDKN2A (cyclin dependent kinase inhibitor 2A)
- CHEK2 (checkpoint kinase 2)
- COL14A1 (collagen type XIV alpha 1 chain)
- CTLA4 (cytotoxic T-lymphocyte associated protein 4)
- EPHB2 (EPH receptor B2)
- FOXE1 (forkhead box E1)
- GREM1 (gremlin 1, DAN family BMP antagonist)
- HGD (homogentisate 1,2-dioxygenase)
- HLA-DPA1 (major histocompatibility complex, class II, DP alpha 1)
- HLA-DPB1 (major histocompatibility complex, class II, DP beta 1)
- KLF6 (KLF transcription factor 6)
- MAD1L1 (mitotic arrest deficient 1 like 1)
- MDM2 (MDM2 proto-oncogene)
- MRE11 (MRE11 double strand break repair nuclease)
- MXI1 (MAX interactor 1, dimerization protein)
- NBN (nibrin)
- NTHL1 (nth like DNA glycosylase 1)
- PALB2 (partner and localizer of BRCA2)
- PHF6 (PHD finger protein 6)
- PRTN3 (proteinase 3)
- PTEN (phosphatase and tensin homolog)
- PTPN22 (protein tyrosine phosphatase non-receptor type 22)
- RAD50 (RAD50 double strand break repair protein)
- RAD51 (RAD51 recombinase)
- RAD51C (RAD51 paralog C)
- RAD51D (RAD51 paralog D)
- RNASEL (ribonuclease L)
- RNF43 (ring finger protein 43)
- TP53 (tumor protein p53)
- ZFHX3 (zinc finger homeobox 3)
